# Slingshot protein phosphatases (SSH)

Organism: Homo sapiens
Source: HGNC gene groups

There are three members of this family with broad specificity. They contain SH3-binding motifs as well as F-actin binding motifs, thus they are generally believed to play a role in the regulation of cytoskeletal rearrangements. In accordance with their proposed rule, proteins like ADF, cofilin and LIMK1 are slingshot substrates.

Members (3):
- SSH1 (slingshot protein phosphatase 1)
- SSH2 (slingshot protein phosphatase 2)
- SSH3 (slingshot protein phosphatase 3)

Identifier: HGNC group 898
Parent terms: subgroup of Dual specificity phosphatases (DUSP)
